Set: GOCC_RNA_POLYMERASE_II_TRANSCRIPTION_REGULATOR_COMPLEX
Species: Mus musculus
Database: MSigDB 2026.2.Mm, GO cellular component
Description: RNA polymerase II transcription regulator complex
Exact source: GO:0090575

Members (282):
Smad9, Rbpj, Fosl1, Taf6, Atxn7l3, Hmga1, Tle4, Med21, Taf11, Pspc1, Ddit3, Crebzf, Eny2, Atxn7, Med30, Tcf12, Gtf2h1, Tle1, Hyal2, Hdx, Smad2, Runx3, Stat5a, Taf12, Ppard,
Tcf4, Myc, Foxh1, Jun, Taf7l, Pasd1, Taf10, Nr1h4, Max, Gtf2h3, Med19, Tcf7l1, Clock, Mxd4, Stat2, Pou1f1, Ncoa1, Vdr, Ctnnb1, Nr1h2, Med10, Deaf1, Nr5a2, Jdp2, Myb,
Med16, Nr5a1, Pou2f2, Ankhd1, Taf8, Nr1h3, Carm1, Med4, Gtf2h5, E2f6, Cebpz, Med24, Crebbp, Cbx3, Gtf2h4, Atf6, Gtf2f1, Taf1, Smad1, Ascl1, Atf2, Supt3, Rxra, Hif1a, Mycn,
Mafg, Med15, Hipk2, Nfe2l1, Cebpa, Smad3, Fosl2, Gata4, E2f8, Fos, Kat2a, Ascl3, Taf7, Mlxipl, Taf9b, Gemin5, Cebpg, Atf7, Batf, Taf13, Tbp, E2f5, Stat4, Thap11, Psmc5,
Pbx1, Med9, Nr1h5, E2f1, Neurod1, Nfya, Ascl2, Pou4f3, Creb3, Pparg, Tead1, Yap1, Runx1, Atf3, Taf2, Dbp, Bach1, Atf6b, Ascl4, Hoxb9, Smad5, Mycs, Pou3f1, Sfpq, Med7,
Pygo1, Smad4, Pou5f2, Taf3, Gtf2a2, Irf9, Ppara, Chd4, Pou3f3, Npas2, Nkx2-5, Dr1, Tbpl1, Usp22, Med17, Nfyc, Trim28, Tcf7l2, Creb1, Junb, Rfx5, Med1, Nono, Rxrg, Bach2,
Hlf, Med14, Cbfb, Ercc3, Stat5b, Nfatc2, Batf2, Med8, Thrb, Batf3, Myf6, Cdk7, Cebpb, Gtf2h2, Myog, Ing2, Maff, Nfe2, Rara, Tada3, S100a10, Tcea1, Med27, Tcf3, Crx,
Jund, E2f3, Bcl9, Adnp, Med28, Cebpe, Bcl9l, Anxa2, Taf4b, Bmal1, Tcf15, Ncoa3, Maf, Nfe2l2, Med26, Taf5, Med25, Pou4f2, Ccnh, Taf7l2, Mxd3, Arnt, Gtf2e2, Mlx, Myf5,
Mnat1, Runx2, Bmal2, Pou2f1, Med23, Hnrnpu, Med29, Lef1, E2f7, Stat1, Tfdp2, Gtf2a1l, Stat6, Smad6, Trrap, Ankrd17, Stat3, Taf9, Trp53, Myocd, Myod1, Med6, Gtf2e1, Hnrnpab, Drap1,
Ascl5, Med18, Wwox, Cebpd, Taf6l, Pou6f1, Maml1, E2f2, Crem, Nfyb, Rb1, Ncoa2, Lmo4, Pou5f1, Mxi1, Med22, Rarb, Notch1, Atf5, Gtf2f2, Nfe2l3, Med11, Rxrb, Ldb1, Atf1,
Xbp1, Mlxip, Gm20517, Taf4, Pou4f1, Tle3, Pou2af1, Epas1, Hltf, Tcf7, Rfxap, Atf4, Thra, Tfdp1, Pou3f4, Gtf2a1, Pou3f2, Pou6f2, Smad7, Nfil3, Hand1, Mafb, Rarg, Gtf2b, E2f4,
Rfxank, Med31, Pou2f3, Ercc2, Tead2, Taf5l, Pygo2
